GO term: negative regulation of T cell mediated cytotoxicity
Species: Bos taurus
Database: Gene Ontology annotations
Description: Any process that stops, prevents, or reduces the rate of T cell mediated cytotoxicity.
Identifier: GO:0001915
Synonyms: down regulation of T cell mediated cytotoxicity; down-regulation of T cell mediated cytotoxicity; downregulation of T cell mediated cytotoxicity; negative regulation of T cell mediated apoptosis; negative regulation of T cell mediated cell death; negative regulation of T cell mediated cell killing
Parent terms: is a negative regulation of leukocyte mediated cytotoxicity; is a regulation of T cell mediated cytotoxicity; is a negative regulation of T cell mediated immunity
Regulates: negatively regulates T cell mediated cytotoxicity
Child terms with annotated genes: negative regulation of cytotoxic T cell degranulation (1)
Aspect: biological process
Evidence codes: IEA electronic annotation; ISS sequence or structural similarity

Genes annotated directly (2):
- PTPRC (protein tyrosine phosphatase receptor type C): involved in, IEA
- KLRD1 (killer cell lectin-like receptor subfamily D, member 1): involved in, ISS

Further genes annotated to more specific terms (1):
NCKAP1L
